# childhood-onset neurodegeneration with brain atrophy

Organism: Rattus norvegicus
Source: Rat Genome Database disease ontology annotations
Evidence codes: ISO sequence orthology

A neurodegenerative disease characterized by loss of motor and cognitive skills between ages 2 and 7 years with progressive cerebral and cerebellar atrophy, resulting in the inability to walk, absence of language, and profound intellectual disability, that has material basis in heterozygous mutation in the UBTF gene on chromosome 17q21.31.

Genes annotated directly (1):
- Ubtf (upstream binding transcription factor): ISO from OMIM

Identifier: DOID:0070474
Synonyms: childhood-onset motor and cognitive regression syndrome with extrapyramidal movement disorder; CONDBA; INFANTILE OR CHILDHOOD ONSET NEURODEGENERATIVE DISEASE, GLOBAL DEVELOPMENTAL DELAY, AND INTELLECTUAL DISABILITY; UBTF E210K NEUROREGRESSION SYNDROME; UBTF-RELATED CONDITION; UBTF-RELATED DISORDER
Parent terms: is a autosomal dominant disease; is a neurodegenerative disease; is a Atrophy
